Transcription factor: EN1 (engrailed homeobox 1)
Species: Homo sapiens
Database: ChEA3 tissue library, lymphatic
Content: genes co-expressed with the factor in samples of this tissue

Co-expressed genes (300):
DMRT3 HSPB2 PLA2G5 HSPB2-C11orf52 COPZ2 SOD3 RP5-1052I5.2 HMGCLL1 HNMT CRTAP HOXC10 DBNDD2 SELENOM MXRA8 VEGFB FXYD1 EFEMP2 SMOC2 GGTA1P PHYHIP GSC DSTN CTSK CRYAB OSR2
HOXC6 HSPB8 HIGD1AP11 ANKRD29 LHFPL6 HOXC9 MFAP4 CXCL14 RASL12 MAOB ACTA2 TPM2 RFPL4B TCEAL1 PDLIM3 RRAD CCN5 CFD TMOD1 IGFBP6 SYNDIG1 CASQ2 FMOD CPE TPPP3
RP11-834C11.12 SH3BGR NXPH3 SGCA RP11-481H12.1 TCEAL3 CNN1 ARL2 DES LNP1 MFAP5 GSTM5 SCARA5 CSRP2 HAPLN2 DCAF12L2 BCL2L2 PLAC9 CLEC3B PI16 SMIM10 CSRP1 CYGB TCEAL4 TCEAL7
GLT8D2 C1orf54 TMEM35A PODN TAGLN IL33 ECM2 LGALS3 DAB1 SBSPON KRT223P ATP1A2 PLN DOK5 LDAF1 HCFC1R1 HTRA3 RAB13 APCDD1 HSPB3 FUNDC2 PPP1R14A RAB9B NDN EDIL3
NRN1 CCDC3 S100A13 PTGIS C1QTNF2 TENT5B ACKR3 PALM SELENOW RXRG PRELP TGFB3 KLF4 MYL9 RIPPLY2 NBL1 ANGPTL1 CETN2 NENF SFRP1 SLC1A7 PDZRN4 NEXN LYRM1 RRAS
ADH5 RERG RPL9P31 OLFML3 RP11-736N17.11 FZD7 ZCCHC24 DPYSL3 SMARCD3 HSPB7 DDAH2 ITIH5 MGST3 GNAL FABP3 MRAS SORBS1 RP11-309L24.6 NDUFS4 CCL13 PNCK GSTA3 BMERB1 ARRDC4 HOXC12
DNAJB5 RPE65 ANGPTL5 PDZRN3 CLIC2 F13A1 PRRX1 PDE1A MUSTN1 OGN XG TBX15 HEY2 ITGB1BP1 CAP2 RBPMS FAM180B MYLK KCNMB1 CXCL2 HRCT1 KARS1P2 GAS1 DPT LMOD1
C1R AQP1 PLA1A DEPP1 RSPO3 IRAG1 OLFML1 ACTG2 SHOX2 MGP GASK1A FILIP1L GPC3 MYOC FOXP2 AOC3 GAS6 COX7A1 SLC25A4 PLCXD3 LMX1A PDGFRL EGR1 TEAD3 KCNS2
TNXB TMEM47 CALM2P4 SH3BGRL SCRG1 CPXM2 MSRB3 ARLN TUBAL3 INMT ATP5ME ADAM33 CFL2 CCL26 MANBAL CDK15 OMD C1QTNF1 PLA2G4A MMP23A FHL2 CZIB NFIX TPM1 MYOCD
THBS4 CSDC2 HPSE2 PLPP3 RAMP2 RAMP3 SDHD GADD45B ANO1 NTN1 BAG2 JPH2 DTNA FCER1A ID4 PARM1 AEBP1 MRPL33 OXGR1 CYBRD1 SGCE NPAS4 SCARA3 HR SPEG
COXFA4 P2RX6P SELP AGTR1 DBX2 PALLD ESD RP11-136C24.3 NDUFS5 ISLR RBM24 VAMP5 MT1M ANKRD35 CCL8 MYLKP1 C11orf96 ITGA7 CKMT2 SLC26A10P MMP27 GDF10 APOD OR4A19P TBX5
MSTN ATF3 CYP4Z1 DNAJC8P1 BDH2 SPANXN2 TCEAL2 POTEB2 FBLN1 CKB ATP5PO CHRDL1 MAP1LC3A MEOX2 OR4A4P SNCG PRRX2 ENTREP1 COL16A1 PID1 PDLIM1 CSGALNACT1 PCOLCE2 ZIC1 FBLN2
